Organism: Xenopus laevis
Source: Alliance of Genome Resources disease annotations
Evidence codes: IEA electronic annotation

Associated genes (1):
- zbtb24.L (zinc finger and BTB domain containing 24 L homeolog): implicated via orthology, IEA based on ZBTB24 (Hsa)

Disease: immunodeficiency-centromeric instability-facial anomalies syndrome 2
An immunodeficiency-centromeric instability-facial anomalies syndrome characterized by autosomal recessive inheritance, facial dysmorphism, immunoglobulin deficiency resulting in recurrent infections, and mental retardation that has material basis in homozygous or compound heterozygous mutation in the ZBTB24 gene on chromosome 6q21.
Identifier: DOID:0090009
Synonyms: ICF2; ICF syndrome 2; IMMUNODEFICIENCY-CENTROMERIC INSTABILITY-FACIAL ANOMALIES SYNDROME TYPE 2
Parent terms: is a immunodeficiency-centromeric instability-facial anomalies syndrome
